Organism: Homo sapiens
Source: miEAA, NPInter mature

microRNAs (30):
hsa-miR-1246, hsa-miR-1256, hsa-miR-1290, hsa-miR-218-2-3p, hsa-miR-223-3p, hsa-miR-299-3p, hsa-miR-29b-1-5p, hsa-miR-29b-2-5p, hsa-miR-31-3p, hsa-miR-3149, hsa-miR-3161, hsa-miR-3165, hsa-miR-3167, hsa-miR-3174, hsa-miR-325, hsa-miR-340-3p, hsa-miR-361-3p, hsa-miR-4251, hsa-miR-4289, hsa-miR-4302, hsa-miR-494-3p, hsa-miR-539-5p, hsa-miR-548t-5p, hsa-miR-573, hsa-miR-574-3p,
hsa-miR-580-3p, hsa-miR-584-5p, hsa-miR-590-3p, hsa-miR-595, hsa-miR-876-3p

microRNA set: DPT
